Curated Gene Ontology annotations of one organism
Evidence codes: IDA direct assay; IPI physical interaction; ISS sequence or structural similarity

symbiont-mediated activation of host autophagy (biological process, GO:0039520)
- P29991 (Genome polyprotein): involved in, IDA PMID:29902443

extracellular region (cellular component, GO:0005576)
- P29991: located in, ISS

host cell cytoplasm (cellular component, GO:0030430)
- P29991: located in, ISS

host cell endoplasmic reticulum membrane (cellular component, GO:0044167)
- P29991: located in, ISS

host cell mitochondrion (cellular component, GO:0033650)
- P29991: located in, ISS

host cell nucleus (cellular component, GO:0042025)
- P29991: located in, ISS

virion membrane (cellular component, GO:0055036)
- P29991: located in, ISS

protein binding (molecular function, GO:0005515)
- P29991: enables, IPI with UniProtKB:O75925 PMID:21911577; enables, IPI with UniProtKB:P04114 PMID:21911577; enables, IPI with UniProtKB:P61201 PMID:21911577

Organism: Dengue virus 2 16681-PDK53
